Organism: Macaca mulatta
Source: Gene Ontology annotations
Aspect: biological process
Evidence codes: IBA biological aspect of ancestor

Genes annotated directly (2):
- MAGOH (mago homolog, exon junction complex subunit): involved in, IBA
- MAGOHB (mago homolog B, exon junction complex subunit): involved in, IBA

GO term: nuclear mRNA surveillance of spliceosomal pre-mRNA splicing
The set of processes involved in identifying and degrading incorrectly spliced pre-mRNAs within the nucleus.
Identifier: GO:0071030
Synonyms: nuclear mRNA quality control of incorrectly spliced pre-mRNA; nuclear RNA catabolic process of incorrectly spliced pre-mRNA
Parent terms: is a nuclear mRNA surveillance
